Organism: Homo sapiens
Source: KEA3, GTEx.coexp library
Content: genes co-expressed with the kinase across GTEx samples

Co-expressed genes (300):
ACAP1 ADAM8 ADGRE1 ADGRE2 AIF1 AIM2 ALOX5 ALPK1 AOAH AP5B1 APBB1IP APOBEC3A APOBR ARAP1 ARHGAP15 ARHGAP25 ARHGAP27 ARHGAP30 ARHGAP4 ARHGAP45 ARHGAP9 ARHGDIB ARID3A ARL11 ARPC1B
ARPC3 ARPC4 ARPC5 ARRB2 ATG16L2 BATF BIN2 BTK C16orf54 C19orf38 C1orf162 C5AR2 CARD16 CARD8-AS1 CARD9 CASP1 CASP4 CASP8 CCR1 CCR2 CD180 CD1D CD300C CD300LF CD33
CD37 CD53 CDC42SE1 CEACAM21 CFP CIDEB CKLF CLEC4A CNPY3 CORO1A CORO7 COTL1 CPPED1 CR1 CRLF3 CSF2RA CSF2RB CSK CTSS CXorf38 CYB5R4 CYBA CYBB CYBC1 CYTH4
DBNL DEF6 DENND1C DENND2D DOCK2 DOCK8 DOK1 DOK3 DPEP2 EFHD2 ELF4 EMB EVI2B FCER1G FCGR1BP FCGR2A FERMT3 FFAR2 FGD3 FGR FKBP15 FMNL1 FPR1 FPR2 FRAT1
FRAT2 FUT7 FYB1 GAPT GIMAP2 GMFG GMIP GPR132 GPR141 GPR65 GPSM3 GRAP GRAP2 GRB2 GRK2 GRK6 H3-3A HCG27 HCK HCLS1 HCP5 HK3 HLA-B HLA-C ICAM3
IFNAR2 IGFLR1 IGSF6 IKZF1 IL10RB IL12RB1 IL17RA IL18RAP IL27RA IL2RG INPP5D IRAK4 ISG20 ITGAM ITGAX ITGB2 ITGB2-AS1 JAK3 JAML KCNE3 KLHL6 LAPTM5 LAT2 LCP1 LILRA1
LILRA2 LILRA6 LILRB2 LILRB3 LIMD2 LINC00528 LINC01410 LINC02285 LINC02908 LPAR2 LRRC25 LSP1 LST1 LTB LY86 LYN MCTP2 MEFV MFNG MIR3667HG MOB3A MSL3 MX2 MXD3 MYD88
MYO1F NAIP NAPSB NCF1 NCF1B NCF1C NCF2 NCF4 NCKAP1L NFAM1 NFE2 NLRC4 NLRC5 NLRP12 NMI NPL OSCAR OSTF1 P2RY13 PARP8 PARVG PEAK3 PELATON PFKFB4 PGS1
PIK3CD PIK3CD-AS1 PIK3CG PIK3R5 PLBD1 PLCB2 PLCG2 PLXNC1 PPM1M PRAM1 PRKCD PSD4 PSMB8 PSMB8-AS1 PSMB9 PSTPIP1 PTAFR PTPN22 PTPN6 PTPRC PYCARD RAB8A RAC2 RASAL3 RASGRP4
RGL4 RGS18 RGS19 RHBDF2 RHOG RIN3 RINL RIPK3 RIPOR2 RNASE6 RNASET2 RNF149 RPS6KA1 S100Z S1PR4 SAMSN1 SASH3 SCML4 SECTM1 SELPLG SEMA4A SHKBP1 SIGLEC10 SIGLEC14 SIGLEC5
SIGLEC7 SIGLEC9 SIPA1 SIRPB1 SIRPB2 SLA SLC12A9 SLC9A8 SMAP2 SNX11 SNX20 SOWAHD SP110 SPI1 ST20 ST8SIA4 STK17B STK4 STXBP2 TALDO1 TASL TBC1D10C TBXAS1 TEPSIN THEMIS2
TIPE2 TKT TLR1 TLR6 TLR8 TLR9 TNFRSF10C TNFSF13B TNFSF8 TRAF3IP3 TREML2 TRIM21 TRIM25 TYK2 TYROBP UNC13D UNC93B1 VASP VAV1 VIM-AS1 WAS XPO6 ZDHHC18 ZNF101 ZNF467

Kinase: SYK (spleen associated tyrosine kinase)
